Organism: Homo sapiens
Source: Harmonizome dataset WikiPathways Pathways 2024
Set type: pathway
Association: protein-pathway associations from curated pathways
Measurement: association by literature curation

Genes (15):
- ALX1 (ALX homeobox 1)
- BMAL1 (basic helix-loop-helix ARNT like 1)
- CLOCK (clock circadian regulator)
- CREB1 (cAMP responsive element binding protein 1)
- CREBBP (CREB binding lysine acetyltransferase)
- DDX21 (DExD-box helicase 21)
- FBL (fibrillarin rRNA 2'-O-methyltransferase)
- FOXO1 (forkhead box O1)
- IRF2 (interferon regulatory factor 2)
- MAFG (MAF bZIP transcription factor G)
- NCOA3 (nuclear receptor coactivator 3)
- NPAS2 (neuronal PAS domain protein 2)
- PCNA (proliferating cell nuclear antigen)
- POLR1E (RNA polymerase I subunit E)
- SMAD4 (SMAD family member 4)

Gene set: Rubinstein Taybi syndrome 1
Link: https://www.wikipathways.org/pathways/WP5367.html
